# MEF2A (myocyte enhancer factor 2A)

Organism: Homo sapiens
Source: ChEA3, ARCHS4 co-expression library
Content: the 300 genes whose expression follows the factor's most closely across public RNA-seq samples

Co-expressed genes (299):
SMYD1, PLN, NEBL, MYOM1, LDB3, MYOZ2, SLC8A1, PPP1R12B, UNC45B, HSPB7, CTNNA3, POPDC2, RYR2, KCTD12, ACTN2, RBM24, TECRL, PDE4DIP, FILIP1, SYNPO2L, PLXDC2, CSF1R, MYL3, CSRP3, TNNC1,
POPDC1, CASQ2, TTN, ALPK2, BHLHE41, TNNT2, RHOQ, ALPK3, MYH7, ATP2A2, SMPX, MYO18A, XIRP1, MYO18B, JPH2, UBR3, SYNPO, SLCO2B1, WDFY3, TBX20, PALM2AKAP2, ZNF106, KIF13A, FABP3, PADI2,
DOCK4, SVIL, WNK1, CMYA5, MYBPC3, MYOCD, OGFRL1, LMOD2, LHFPL2, FHOD3, MEF2D, PDLIM5, MACF1, CLIC5, RAPGEF1, BTBD1, NPY6RP, SETD7, LAMA2, MLIP, CORO6, DMD, HIPK3, SIRPA, MYOM2,
TLN2, STYXL2, SRL, MEF2C, MRAS, NEK7, BMPR2, CKMT2, TXLNB, ARHGAP31, ADPRHL1, NHP2, SCN5A, PPTC7, KLHL31, TNS1, FMNL3, RAN, XPO4, LRRC39, DENND3, VPS13D, NEXN, TRIP12, PPP1R3A,
EPB41L2, DCAF6, ABR, AKAP13, LNPEP, SAMD4A, GPD1L, EHBP1L1, GJA3, HRC, NRAP, PICALM, MYL7, TCAP, MYL4, C1QC, SNRPC, SNRPD2, SSH2, MYO9B, PLEKHM2, BLTP1, TRIM54, ZBTB47, RYR1,
TLN1, GAS7, MB, SORBS2, STRN, BMP2K, ATP2B4, NFE2L1, PPP3R1, FBXO40, OBSCN, MYPN, MFN2, KLF9, ANKH, SNRPF, HIVEP2, ITGAV, PPP1R3C, BIN1, EPB41L3, SPEG, MBNL1, MAP4, PRKACA,
SRGAP2, TNNI1, SPHKAP, ASB2, WDFY4, MED13L, CACNA1C, SYNPO2, ILF2, FHL1, FITM1, SPTBN1, RPL15, ATP13A3, NME1, PIK3AP1, HERC1, CYBB, TOM1L2, SH3BGR, NPTN, SNRPB, SUMO2, TACC1, RPL36,
ACSL1, SORBS1, TRMT112, LRP1, AFF4, COX6A1, RIC1, MYH6, ITPR2, SMARCA2, PALLD, PHB1, UTRN, MYZAP, NIBAN1, PGM5, SSBP1, MYOM3, ROMO1, CUTA, DES, MYO5A, SH3TC1, C1QB, WDR26,
USP13, PCNX1, TNNI3K, TPCN1, CAB39, LDLRAD4, PSMA2, TRIM63, RNASEH2A, PPARGC1A, SLC25A4, RAP2A, SSPN, APOBEC2, CYFIP1, KLHL41, GASK1B, FOXN3, TSPAN9, PLPP7, MAFB, AKAP11, SFMBT2, ENO3, GSN,
SNRPD1, POLR2F, STOML2, PSMB7, MYL2, TIMM13, VPS13C, ANO6, YPEL2, PSMB5, PSMB1, HSPB6, LSM2, ZBTB4, BPNT2, CIITA, PDLIM3, PPP3CB, TLR4, HLA-DPA1, RB1, DSE, SGCD, ANAPC11, CMKLR1,
H2AZ1, KLF13, XIRP2, LSM4, SH3GLB1, DOCK2, CKS1B, LRRC10, C1QA, SH3PXD2A, SGCG, VSIG4, VASH1, SOS2, SNRPD3, SMCO1, MSR1, HSPE1, SMG1, PURB, RPS14, ABLIM1, RPS19, ADAP2, HLA-DMB,
HLA-DRB1, IL6ST, EFR3A, DOCK10, FRY, RPS5, PTPRM, NFAT5, NDUFS5, MYOT, CASQ1, UBL5, EMILIN2, ARHGEF12, COX6A2, CACNA1S, IL13RA1, SLMAP, TMEM131, RPS10, RPS3, PAICS, CCDC69, MS4A7
